# negative regulation of macropinocytosis

Organism: Homo sapiens
Source: Gene Ontology annotations
Aspect: biological process
Evidence codes: ISS sequence or structural similarity

Any process that stops, prevents or reduces the frequency, rate or extent of macropinocytosis.

Genes annotated directly (1):
- STX1B (syntaxin 1B): involved in, ISS (occurs in dorsal root ganglion; occurs in neuron)

Identifier: GO:1905302
Synonyms: down regulation of macropinocytosis; down-regulation of macropinocytosis; downregulation of macropinocytosis
Parent terms: is a negative regulation of pinocytosis; is a regulation of macropinocytosis
Regulates: negatively regulates macropinocytosis
